Prostate cancer recurrent
Homo sapiens, DisGeNET, all sources

UMLS: C0278838
Class: Neoplastic Process

Score 0.1 to 0.3 (7):
KLK3 AR FOLH1 PLAG1 PROS1 NPEPPS PSAT1

Score below 0.1, mostly text-mined (47):
GLIPR1 FSD1 FSD1L ACP3 BCHE BCL2 BCR BGLAP BMI1 KLF6 CSF2 E2F1 EGFR ERBB2 ERBB3 FECH GATA2 GRPR FOXA1 IGF1R IL6 LMNA MAGEA11 NKX3-1 PIK3CA
PIK3CB PIK3CD PIK3CG PITX2 PSMA1 PTGS2 SATB1 SFRP4 SOX9 SRD5A1 TP53 SPOP AKR1C3 ABCG2 HDAC9 SMUG1 RNU1-1 TBX21 PCA3 NUSAP1 ADGRE4P MIR133B
